# hsa-miR-320e

Organism: Homo sapiens
Source: Harmonizome dataset TargetScan Predicted Nonconserved microRNA Targets
Set type: microRNA
Association: target gene-microRNA associations predicted using nonconserved miRNA seed sequences
Measurement: association by computational motif search

Genes (436):
USH1C, SKA3, CYP26A1, RFX3, LYRM4, S100Z, TJP2, METTL9, FJX1, CDC25B, CNTLN, VEGFD, CHRNA2, ARID2, C2orf42, LMF1, HDGFL3, AKAP12, DAZL, PDZD8, ZNF714, STK33, MGAT2, RAB33B, USP48,
ZNF562, SLC35G3, COPA, NTS, OPRM1, SSUH2, HMMR, EIF4EBP2, CCDC7, BAZ2A, LARS1, CNN2, OR12D3, CCPG1, PNRC1, NDFIP2, VCPKMT, TMOD3, LPAR5, DSC2, ORMDL1, FN1, OGFOD1, ELOC, SOAT1,
KDM5B, GPR135, IL6R, TP53, HEYL, USP42, ESR2, ADAM12, ADAMTS19, GCSAM, SIRT6, USP9X, RRAGC, PHTF2, TMEM138, DCAF12L1, NELFA, SHISA5, ASB7, HEMK2, NT5M, CFAP44, RCN2, NPHP4, M1AP,
STPG4, KCNJ1, TIPE3, RHBDD1, TDG, CLDN18, UROS, PPIL4, CDH23, MAPK13, ASAP1, ACTBL2, KITLG, TWF1, ZNF529, ONECUT2, HMOX2, EVI2A, LAMP2, ZNF302, SPINK5, EPM2A, ARHGAP5, POLR1C, PRSS35,
SPSB1, DDX18, ORC5, TMEM128, TMEM123, CCDC93, ORC4, ZYG11A, UBL4B, TMEM68, RELL1, PRDM4, GRTP1, SLC13A2, OTULINL, PER3, DBF4, CT55, BPNT1, CD86, C5orf47, C10orf95, MCOLN2, SP1, MRE11,
NT5C2, ANK3, CLOCK, MBIP, CDKL3, ANKS1A, ELOA, FCRL4, HDGF, NDUFS1, RASGRP1, COX6B2, LDHAL6A, PATZ1, AKAP13, LRRTM4, C10orf53, BEX1, PDLIM5, TAF5, TM4SF4, CHEK1, SLC10A3, BLOC1S5, SLCO1A2,
IRX2, WDCP, SMIM13, TAP2, DYNLT3, PPM1H, POLR1B, SMU1, DYRK3, SORBS2, FBXO45, SIAH3, ALDH6A1, CA8, RBM4, FMN1, CLEC12B, NALCN, ELF4, SLC22A15, SPNS2, CR1, ANXA4, CAST, HNRNPH1,
MAP3K21, HOMER1, GSTT2, SMARCD2, MFAP5, SLC30A7, OPCML, CHRNA3, ATMIN, NAA11, NEMP1, NMNAT3, RNF10, RGPD1, ENPP7, SLC2A4RG, SRGAP1, CASP2, KRTAP2-3, TM9SF1, MYCL, IGBP1, CTDNEP1, ZSCAN1, PRKACA,
KCNT2, RNASE13, KBTBD3, OPA1, RHBDD2, GSTT2B, TBL2, CHTF8, TRIM6, KIF23, THAP5, WDR48, RALA, LCP1, VPS8, FGF11, CEMIP2, BAG4, TWSG1, PRNP, YBX2, ABCB11, WWOX, METTL14, AKAIN1,
GEN1, GPCPD1, KRTAP12-1, IFT56, SETD6, EVI5, SLC5A7, SMCO3, SOWAHA, MKLN1, ZRANB2, ZCCHC2, BAG5, CYP8B1, SCPEP1, RAD51AP2, PLEKHA5, MTRF1L, PNMA8A, WBP4, GFI1B, SMUG1, SAMHD1, PHC1, C1orf56,
TMT1A, CLIC5, ZNF468, TRIM58, ENAM, CD207, UTS2B, DLX3, RNF180, ATF3, GLI3, PFKFB2, KLHL14, C6, DLX4, GPHA2, ANXA2, SASH3, MDC1, PDE3A, CACNA2D2, MAP3K14, GTF2B, LYN, PCDHA3,
PCDHA2, GPD2, PNPLA8, STAU2, HOXB13, S1PR3, AFAP1L1, PCDHAC2, SH3BP2, PPT1, BRPF3, DDI1, PCDHA1, ARF3, PCDHAC1, PCDHA13, SLC16A1, NRROS, XCL1, PCDHA12, PCDHA11, PCDHA10, SUN1, CCDC121, PCDHA9,
PCDHA6, PCDHA8, PCDHA7, MFN2, SPTLC3, LEPR, PCDHA4, PCDHA5, KY, FKBP3, ANKRD28, SLC12A6, ISYNA1, MICAL3, SOCS7, XKRX, FPR2, NLN, ZDHHC15, PAX1, NXF1, KRTAP5-10, PYCARD, STAG3L3, DUSP14,
PLXNB1, FBXO8, GFOD1, SETD5, EPB41, GPAM, KRTAP12-2, RFWD3, CTNNA1, ANKRD44, ADAM28, CYBB, KLRG2, CXCL9, STAG3L2, GGT6, MDM2, IL27RA, LITAF, SETBP1, RNF144A, DIO2, PABIR3, OGFOD3, RNF20,
SLC35F5, BEX3, MINDY3, DGAT2, SPATA31D3, SPATA31D4, HLA-DRB4, RHAG, BMP6, RETREG1, TMEM230, NUDT15, RTP1, HES2, VPS18, TBX19, LIN28A, PPIL1, CYB5R3, LAIR1, XKR9, TCEAL8, KDM5A, AGT, SNRPE,
BCAR3, WASHC4, PHB1, CFH, EMC7, ICOS, SELENOF, SURF4, DERL1, FFAR2, FOXN1, CEP41, DIP2A, GGA1, MCHR1, SLFN5, CTSB, FPR3, NAT10, FBXO6, AK2, SIRPD, SPINK6, ELMO1, TMEM154,
UPF1, RTKN, HLA-DRB5, CD84, CHTOP, C5orf22, ZNF500, PIK3R5, TRAT1, IRF6, ERBB3, RTL4, TCAF2, HLA-DRB3, NAA25, KRTAP5-2, HOXD8, CACNB4, SEMA6D, ADAMTS6, FGF5, SPC25, HTR4, GALNT8, NOTCH2,
GPR88, DCK, PLA2G15, TRIOBP, EID1, SLC4A5, SKP1, RAB36, OR11A1, VMA12, BNIP3L

Link: http://www.targetscan.org/cgi-bin/targetscan/vert_70/targetscan.cgi?mirg=hsa-miR-320e
